Organism: Homo sapiens
Source: DisGeNET, all sources
Class: Congenital Abnormality

Score below 0.1, mostly text-mined (44):
CYP19A1 CASP3 VEGFA CHD7 AGTR2 AKT1 AQP8 ATM DST COX8A CCN2 CTSD CTSL F2 PTK2B FGFR3 FOXO3 FSHR NR5A2 GATA4 GH1 IGFBP2 SMAD3 SMAD4 P2RX5
RELA RIT1 SFRP4 SUMO2 STAT1 TP53 AURKB CARTPT SEMA6C ATF6 HEY2 MTFMT SLC2A7 MIR10A MIR155 MIR205 MIR17HG MIR1275 PGR-AS1

Disease: Atresia
UMLS: C0243066
